BLOC1S4
Homo sapiens, Harmonizome dataset Pathway Commons Protein-Protein Interactions

biogenesis of lysosomal organelles complex-1, subunit 4, cappuccino. This intronless gene encodes a protein that may play a role in organelle biogenesis associated with melanosomes, platelet dense granules, and lysosomes. A similar protein in mouse is a component of a protein complex termed biogenesis of lysosome-related organelles complex 1 (BLOC-1), and is a model for Hermansky-Pudlak syndrome. The encoded protein may play a role in intracellular vesicular trafficking. [provided by RefSeq, Jul 2008] (NCBI Entrez Gene Database, 55330)

Link: http://www.ncbi.nlm.nih.gov/gene/55330
Set type: interacting protein
Association: protein-protein associations from low-throughput or high-throughput protein-protein interaction data
Measurement: association by data aggregation

Genes (471):
ABI1, ABR, ACAP2, ACSF2, ADRM1, AGK, AIMP2, ANAPC7, ANKFY1, ANXA6, ANXA9, AP1S1, AP2A1, AP2A2, AP2B1, AP2M1, AP3B1, AP3D1, AP3M1, AP3S1, APPL2, ARAF, ARAP3, ARCN1, ARF6,
ARFGEF1, ARFGEF2, ARFRP1, ARHGAP1, ARHGAP17, ARHGAP18, ARHGAP8, ARHGEF1, ARHGEF10L, ARHGEF2, ARHGEF26, ARL15, ARL2, ARL5A, ARL6IP1, ARL8B, ATG3, ATP6V0C, ATP6V1A, ATP6V1B2, ATP6V1C2, ATP6V1D, ATP6V1E1, ATP6V1H, ATR,
BAIAP2, BCAP31, BIN1, BLOC1S1, BLOC1S2, BLOC1S3, BLOC1S5, BLOC1S6, BNIP1, CAB39, CALM1, CALR, CASK, CDC23, CDC42, CDC42BPB, CDC42BPG, CDC42SE2, CDIPT, CDK1, CDK11A, CDK5, CHEK1, CHMP6, CHP1,
CIB1, CISD2, CKAP5, CLASP2, CLCN7, CLN5, CLPB, CLTA, COG3, COG4, COG5, COPB1, COPB2, COPE, COPZ1, CPLX1, CSNK1D, CSNK2A2, CTSA, CUX1, DCTN2, DGKQ, DIAPH1, DNM1L, DOCK1,
DOCK5, DOP1B, DTNBP1, DUSP3, DYNC1I2, DYNC1LI1, DYNC1LI2, DYNLL1, DYNLRB1, ECSIT, EGFR, EHD1, EHD4, ELMO3, EPB41L2, EPB41L5, EPB42, EPHB2, ERBB3, ERBIN, ERGIC1, ERGIC2, ERLIN2, EXOC1, EXOC2,
EXOC3, EXOC4, EXOC5, EXOC6, EXOC7, EXOC8, EXPH5, FERMT1, FGD3, FGD4, FIG4, FLII, FNBP1L, GADD45GIP1, GALC, GAPVD1, GBA1, GBF1, GDI2, GM2A, GNA11, GNAQ, GOLGA7, GOLIM4, GOLPH3,
GOLPH3L, GOLT1B, GOPC, GOSR1, GOSR2, GPRC5A, GRTP1, GSK3B, GTPBP1, HAUS1, HAUS3, HAX1, HGS, HIP1, HIP1R, HLA-B, HOOK1, HOOK2, HTT, ILK, IRF9, IST1, ITPK1, JAK1, KHDRBS1,
KIF11, KIF5B, KLC1, KLC2, KLC4, KNTC1, LAMP1, LAMP2, LAMTOR3, LANCL1, LEMD3, LIN7C, LRBA, LSG1, LYN, MAD2L1, MAP1S, MAP2K2, MAP2K3, MAP2K4, MAPK1, MAPK13, MAPK14, MAPK3, MAPK8,
MAPKAPK2, MCM2, MOB1B, MON2, MOSPD2, MTOR, MVB12A, MVP, MYO6, MYOF, NAAA, NAGLU, NAPA, NAPG, NCAPG, NCSTN, NEDD1, NEK6, NEK9, NEU1, NF1, NF2, NIBAN2, NKIRAS2, NRAS,
NRF1, NSF, NUDC, OSBP, OSBPL11, OSBPL3, OSBPL8, OXSR1, PACSIN2, PCTP, PCYOX1, PDCD4, PDS5A, PDS5B, PDZD8, PGAM5, PHLDA2, PHLDA3, PICK1, PIK3R1, PIK3R4, PITPNA, PITPNM1, PLA2G4A, PLEK2,
PLEKHA1, PLEKHF2, PLIN3, PMF1, PPM1B, PPP1CA, PPP2R1B, PPP2R2A, PPT1, PRKAA1, PRKAB1, PRKAG1, PRKAR2A, PRKDC, PSAP, PSEN1, PTK2, PTK2B, PTP4A1, PTPN1, PTPN6, PTPN9, RAB13, RAB18, RAB1A,
RAB1B, RAB20, RAB21, RAB25, RAB2A, RAB35, RAB3GAP2, RAB43, RAB5A, RAB5B, RAB7A, RAB8A, RAB9A, RABL2A, RAC1, RALA, RALB, RANBP1, RANGAP1, RAP1A, RAP1GDS1, RAP2B, RB1, RBX1, REPS1,
RHEB, RHOA, RHOF, RHOG, RHOT1, RHOT2, RIC8A, RIN1, RINT1, RMND1, ROCK1, RPS6KA1, RPS6KA3, RPS6KA4, RPS6KA5, RRAS, RRAS2, RSU1, RUFY1, SACM1L, SCAMP1, SCAMP2, SCAMP3, SCAMP4, SCARB2,
SCFD2, SCYL1, SDF4, SEC22B, SEC31A, SEC61A1, SEC61B, SEC61G, SEL1L, SELENBP1, SEPTIN10, SEPTIN11, SEPTIN2, SEPTIN7, SEPTIN8, SEPTIN9, SFT2D2, SGK3, SH2D3A, SH3BP1, SH3GL2, SH3GLB1, SH3GLB2, SHD, SIGMAR1,
SKP1, SLC30A9, SMAD2, SMAD4, SMC1A, SMC3, SMC4, SNAP23, SNAP29, SNAPIN, SNF8, SNTB2, SNX1, SNX12, SNX13, SNX14, SNX15, SNX17, SNX2, SNX27, SNX3, SNX4, SNX5, SNX6, SNX7,
SNX8, SNX9, SPC25, STAM, STARD7, STAT1, STAT3, STAT5A, STAT5B, STAT6, STEAP3, STK38, STK39, STOML2, STX12, STX17, STX18, STX3, STX4, STX5, STX7, STXBP2, STXBP3, SYK, SYNJ2BP,
TAGLN2, TAOK1, TAOK3, TAP1, TAP2, TBC1D1, TBC1D10B, TBC1D15, TBC1D17, TBC1D4, TBC1D9B, TELO2, TGFBRAP1, TJP2, TLN1, TM9SF1, TMED1, TNFAIP8, TNK1, TRAPPC3, TRAPPC4, TRAPPC5, TRIM28, TSC1, TSG101,
TTC19, TTI1, TUBGCP2, TXLNA, UNC93B1, URGCP, USE1, USO1, USP9X, VAC14, VAMP3, VAPA, VAPB, VASP, VPS11, VPS16, VPS18, VPS25, VPS26A, VPS28, VPS29, VPS33A, VPS33B, VPS35, VPS36,
VPS37B, VPS39, VPS45, VPS51, VPS52, VRK1, VTA1, WASH2P, WASHC4, WASHC5, WDFY1, WDFY3, WLS, XPO4, XPO7, XPOT, YIF1A, YKT6, ZFPL1, ZW10, ZWILCH
